# epithelium of anterior prostate bud

Organism: Mus musculus
Source: Alliance of Genome Resources curated wild-type expression
Aspect: anatomical structure

Genes expressed here (3):
- Cdh1 (cadherin 1): (TS25, immunohistochemistry) PMID:25968320
- Nkx3-1 (NK3 homeobox 1): (TS24, RNA in situ) PMID:10215624; (TS27, RNA in situ) PMID:10215624
- Wnt10b (WNT family member 10B): (TS25, RNA in situ) PMID:21905163

Identifier: EMAPA:36146
Parent terms: part of anterior prostate bud
